# arterial calcification of infancy

Organism: Danio rerio
Source: Alliance of Genome Resources disease annotations
Evidence codes: IEA electronic annotation; TAS traceable author statement

A vascular disease that is characterized by generalized calcification of the arterial internal elastic lamina, leading to rupture of the lamina and occlusive changes in the tunica intima with stenosis and decreased elasticity of the vessel wall.

Associated genes (4):
- abcc6a (ATP binding cassette subfamily C member 6a): implicated via orthology, IEA based on ABCC6 (Hsa) | implicated, TAS (hu4958) PMID:25758222
- abcc6b.1 (ATP binding cassette subfamily C member 6b, tandem duplicate 1): implicated via orthology, IEA based on ABCC6 (Hsa)
- abcc6b.2 (ATP binding cassette subfamily C member 6b, tandem duplicate 2): implicated via orthology, IEA based on ABCC6 (Hsa)
- enpp1 (ectonucleotide pyrophosphatase/phosphodiesterase 1): implicated, TAS (hu4581) PMID:24906371 | implicated via orthology, IEA based on ENPP1 (Hsa), Enpp1 (Mmu)

Identifier: DOID:0050644
Synonyms: GACI; generalized arterial calcification in infancy; generalized arterial calcification, of infancy; idiopathic infantile arterial calcification; IIAC; infantile arteriosclerosis
Parent terms: is a artery disease; is a Vascular Calcification
